Disease: Oropharyngeal Carcinoma
Species: Homo sapiens
Database: DisGeNET, curated associations
UMLS: C2349952
Class: Neoplastic Process

Associated genes (4):
- HLA-DQB1 (major histocompatibility complex, class II, DQ beta 1): score 0.41; CTD; 1 papers
- HLA-DRB1 (major histocompatibility complex, class II, DR beta 1): score 0.32; CTD; 1 papers
- HLA-DQA1 (major histocompatibility complex, class II, DQ alpha 1): score 0.31; CTD; 1 papers
- NDRG1 (N-myc downstream regulated 1): score 0.30; CTD; 1 papers
